Phenotype: abnormal drug-induced reinstatement of an extinguished operant behavior for a drug reinforcer
Species: Rattus norvegicus
Database: Rat Genome Database, Mammalian Phenotype annotations
Description: any anomaly in the restoration of extinguished cocaine seeking behavior in response to a drug
Identifier: MP:0020911
Parent terms: is a abnormal cocaine self-administration

Genes whose perturbation gives this phenotype (4):
- Gria2 (glutamate ionotropic receptor AMPA type subunit 2): PMID:37190555
- Grin2a (glutamate ionotropic receptor NMDA type subunit 2A): PMID:23671067
- Oprl1 (opioid related nociceptin receptor 1): PMID:34854073
- Pnoc (prepronociceptin): PMID:12818717
